# jasplakinolide

Organism: Homo sapiens
Source: Harmonizome dataset CTD Gene-Chemical Interactions
Set type: chemical
Association: gene-chemical associations by manual literature curation
Measurement: association by literature curation

Genes (10):
VCAM1, ICAM1, CDH5, TAGLN, IL1B, SPP1, RS1, IFNG, TNF, GDF15

Link: http://ctdbase.org/detail.go?type=chem&acc=C057531
